Organism: Homo sapiens
Source: Harmonizome dataset GeneSigDB Published Gene Signatures
Set type: PubMedID
Association: gene-PubMedID associations by PubMedID of publication reporting gene signature
Measurement: association by data aggregation

Genes (785):
TIPIN, ADGRE1, PTAFR, LEPROT, DNASE1L1, SMAD2, IDH1, ANXA1, NFE2L2, HSPH1, PPP1CC, SPTBN1, SNX14, HOPX, SNX3, FAM162A, H1-2, HSP90AA1, SRXN1, SBF2, HMGB1, ARPC3, LITAF, CCL3, PSAT1,
MCM7, PDHA1, P2RX4, DNM1, NPC2, SCP2, H2AZ1, PDK1, MAFK, EZH2, TPI1, GNS, MINDY1, RNF167, NAPSA, SMAD1, NSMCE4A, LGALS9, CORO1B, IDI1, LILRB4, ATP6V0B, MAD2L1, TXNDC17, HNRNPH1,
C1QC, EIF2S3, HPRT1, GALNT2, ESYT1, NISCH, SRGN, FASN, PLD4, NOP10, NUP88, TCF4, CLCN3, GALNT1, MTHFD2, RNF149, CCL2, RPL37, ZFP36L2, FADS1, PON2, CTSC, UHRF1, PTPN1, CITED2,
MBNL1, VPS29, SHISA5, MACF1, CALM1, CLIC4, IL10RB, IQGAP3, RPS17, SRSF11, IL1R2, TPP1, ASAH1, UGDH, CD93, APOE, ATP6V0E1, CD52, DCTPP1, NAA38, ATP1A1, GM2A, TMBIM1, CTNNB1, COX6C,
DTYMK, CARS1, ANKH, ADSS1, ANPEP, CEACAM1, GARS1, CCT5, CSF2RA, CPNE3, CHMP4B, EGR2, EZR, ORC6, HAT1, FOLR2, ALDOC, PTPRE, BRCA1, CDK1, CPT1A, ANXA2, SNRPD2, SLC38A2, WAS,
LMNA, RPL24, TUBB2B, CST3, RAC2, GTPBP2, SNORD95, R3HDM1, HLX, SEPTIN9, FNBP1, CKAP2, ENG, CSRP1, ACAA2, SF3A1, NDFIP1, EBI3, SP3, ENO2, RNF145, UBE2N, RPS4X, SPATA13, ASAP1,
PFKP, ATP6V0A1, UFM1, ASF1B, ITGB2, CAP1, DPP7, LGALS3, SNORD83B, GUSB, GBA1, HNRNPA1, SPDL1, MFF, NES, ACYP1, KRTCAP2, TRIM28, TMEM14C, RPL7, HMGN5, RRM1, TGFBI, CDT1, CCL4,
NFIC, RMND5A, SYK, ZFPM1, TGFB3, GSN, SSRP1, PRR13, PROCR, MSMO1, SEC61B, ID2, RPL37A, CADPS, MMP12, CD164, TOLLIP, TXN, KCTD10, SNORD86, NINJ1, NCF4, MAN2A1, CD53, CDC20,
RPS3, RACGAP1, EDF1, HSD3B7, CD28, LST1, APLP2, USP4, TNFRSF9, TIMP2, RIN2, NECAP1, ASF1A, ATXN10, DIAPH1, PEA15, SFMBT2, PRC1, SNORD68, TOP2A, SNORD14C, HLA-DQA1, MED10, SLC7A7, C1QB,
CYTIP, NRP1, CD74, CORO1A, TMEM160, NELFCD, ADA, ACOT7, HADHB, MCM3, QKI, APOC2, RBBP7, DUSP16, LSP1, FIGNL1, H2AX, CKS1B, RPL34, DCTN3, STMN1, SLC39A4, RHOC, TIAL1, KIF22,
PSAP, CIRBP, CDC6, HJURP, DPM3, SGK1, XRCC6, PLD3, ARRB1, BNIP3, SCD5, WBP1L, ADAM10, CCNA2, WDR1, MEF2C, NME1, SLC7A5, ATP6V0C, RETREG1, IL13RA1, CRIP1, RAD50, SF3B1, PLK1,
BCL2A1, LAPTM5, CNN2, NCAPH, GNB1, HMGCL, CBX3, STOM, CD68, LTA4H, SLC61A1, SLC11A1, GCNT1, PCK2, GATM, RASSF5, EID1, PTGIS, NPC1, DTL, VPS26C, ERO1A, CCDC12, KIF4A, ITPR2,
MKI67, FYRD1, RPS5, UGT1A1, VASP, NCAPH2, LASP1, S100A10, HMGN1, TFDP1, PDLIM1, GOLPH3, ZFP36L1, GUCA1A, CORO1C, ANXA6, ZMYND11, HLA-DQB1, SAMHD1, MAP1LC3B, ITM2B, TBK1, RERE, MPEG1, BUB3,
CTSB, SNORA75, PROS1, PXN, SYNGR1, GLMP, ST6GAL1, SRI, MID1IP1, JARID2, AP3B1, RAB31, APOBEC1, SNORA3A, CBX5, PCBP2, DEGS1, SKI, REEP5, ARF1, PTMA, ST3GAL6, FGR, PTPN9, ZNRD2,
STX4, SLC25A39, SINHCAF, SAE1, CFP, ATP6AP1, AQP9, TAGLN2, ACSL4, SMC2, RPL8, HDGF, CD81, MPRIP, MNT, ITGB7, IFNGR1, TTK, FN1, CCND1, KIF2C, ALYREF, DHRS3, AP2M1, AURKA,
TNFSF9, ARHGAP1, LAMTOR4, HMGB2, TP53, BLNK, BRIX1, NUB1, EIF4B, SCARB2, NAV1, AHNAK, ARL4C, TARS1, SERTAD1, ATP6V0D1, LTC4S, IVNS1ABP, MYO10, RPS6, HCK, TUBA1A, PLOD3, ITGA6, TMEM176A,
PLAUR, DCAF1, EMP1, CAPZB, NPM1, PKP4, OSTF1, POLA1, EPB41, GORASP2, GSTM1, RENBP, ASPM, ADPRH, APBB1IP, ANXA5, FAM3C, PTPRC, ACTN1, FCGR2B, RPS27, NDE1, BAIAP2, GCH1, AKR1A1,
IQGAP1, SNORA66, TOPBP1, MAGED1, RAB7A, CTSH, TPST1, CDCA7, FAM76B, RPL36, TXNIP, NCF1, NDRG1, F7, ATF3, NUDT21, GRN, NEDD8, NIPBL, SNX2, JAK1, MCM2, RPL6, LILRB3, STXBP1,
HM13, TNFRSF1B, MYO1F, ABCG1, PTTG1IP, SLPI, TRIM59, IMPDH2, SPCS2, ALDH2, CD44, BAG1, SNORA64, ZNRF2, CSTB, DSTN, H2AZ2, SLFN12L, PLIN2, LRP1, COPS4, WDR26, S100A13, NUSAP1, FLNB,
DMPK, MARCKSL1, CNBP, AGTRAP, GLTP, CYBB, LMO4, NAGK, PCNA, ASXL1, CCNG2, ACOX1, RBBP4, CMTM6, G3BP1, TMED7, AKR1B10, YWHAG, POLA2, TMED2, SAA3P, PRPS1, LAMP1, PARL, VAV1,
PDK3, AP5S1, CAPN2, PTGS1, MSRB1, FXYD5, ZFP36, CTSK, FXYD2, OTUD4, STX12, EMP3, FAM20C, TRIM25, H2BC4, DAB2, GSTO1, LY6E, BID, SNRPE, AURKB, BTG3, PTTG1, CCNF, INCENP,
UNC119, CMIP, SNORD46, LAT2, FOXM1, MTHFS, BNIP3L, SH3GL1, TPD52, EMG1, RPL10A, CSF1R, RBMX, SNORD34, HSP90AB1, AIF1, SEMA4D, CBX6, ANLN, APP, SPRED2, ETS2, CALM2, SGPL1, C1QA,
DCK, BTF3, POR, SLC2A1, RRAGC, PRKCD, CD300C, CD72, ASNS, TCEA1, SIRT2, PTEN, RPL12, SMC4, VARS1, GUCD1, RBL1, SUCLG2, SPTLC1, TMEM179B, RAB3D, GTF2A2, RDX, CNDP2, CCNB1,
MCM5, ST3GAL5, MDFIC, EGLN1, BCAP31, DNAJC9, RHOA, ITGB5, ATP6V1D, CEBPA, CCNI, MCM4, PALM, ANP32E, IARS1, CTSZ, IRAG2, FABP5, ATP2A3, SQLE, CLTA, ARL14EP, CKB, NAP1L1, KLHL21,
BRI3, ACP2, NELFE, MCL1, PGAM1, ALDOA, ATP6V1E1, CCNB2, GSTM5, RPL28, CYBA, TNFSF12, CTSL, PIMREG, GNPDA1, UBE2L3, RPS28, CTSS, ADGRE5, PLA2G4A, SNX1, HLA-A, RANGAP1, SACK1E, HMGCS1,
MAN1A1, ATG7, RHOB, SLC25A4, SSU72, VBP1, DAD1, H1-0, MKNK2, PLK4, ATP5IF1, BACH1, FDPS, LGALS1, MGAT1, GPR137B, NRAS, OGDH, RHOD, VPS41, CCT7, F10, BIRC5, TMEM106C, GNG10,
RBM39, SLC4A2, SLC9A1, TNFAIP2, PIGQ, AIMP1, CMTM7, LGMN, RRM2, CD5, DNMT1, ATP6V1C1, AP3D1, HSD17B11, SNX12, MAP7D1, NARS1, FLII, EED, RFC5, CNIH1, SNORD77, ID3, IFNAR1, PI4KA,
FTL, CHP1, CPQ, STAT6, DDIT4, CLEC4D, NDUFAB1, PRDX4, TCF19, TCIRG1, TWF2, ITGAM, RNH1, SELPLG, LSR, TMEM50B, CDK18, DIPK2A, DDX1, SNRPA1, CD48, RPA3, COMT, UBE2R2, EPRS1,
JAK3, ANKRD13A, RPS24, HAX1, ARHGDIB, SPTAN1, NUCKS1, ATP6V1B2, PTPN6, SAP30, KIF23, PLAU, TPRG1L, SLC66A3, TMEM176B, ATF6, BASP1, PKM, TMEM165, C3AR1, LYZ, RNASE4, MPP1, CDCA8, BUB1,
COMMD6, F11R, SLC4A7, ST8SIA4, B4GALNT1, VAMP3, CSF2RBP1, ZFAND5, CTSD, PARK7, FKBP3, SNORA62, ZRANB2, TUBB, NFKBIA, POLD1, SERPINB6, RAB9A, GABARAP, RAB1A, GNA12, IGFBP4, TRAPPC2L, H2AC4, LIPA,
KIF11, SRSF2, TBXAS1, FCER1G, SLC25A36, FAM167B, NONO, PRMT1, HLA-DRB5, ELOC, MYEF2, C18orf32, UBA1, DUSP6, ATP6V1A, NPY, MAPK6, ECT2, CD47, CDCA7L, SAT1, CAPNS1, CBFB, PRIM2, MSR1,
CEBPB, RTN4, PTMS, LBR, ACSL5, ANXA4, JPT1, RAD21, PTDSS1, FKBP5

Set: 15474998-tableS1b
Study: PMID:15474998
Link: http://genesigdb.org/genesigdb/signaturedetail.jsp?signatureId=15474998-tableS1b
